Costello syndrome
Saccharomyces cerevisiae S288C, Alliance of Genome Resources disease annotations

A RASopathy characterized by craniofacial dysmorphology, cardiac defects, mild mental retardation, and high birth weight followed by a failure to thrive and developmental delays.

Identifier: DOID:0050469
Synonyms: CSTLO; faciocutaneoskeletal syndrome; faciocutaneoskeletal syndromes; FCS syndrome; FCS syndromes
Parent terms: is a autosomal dominant disease; is a RASopathy; is a Multiple Abnormalities; is a Craniofacial Abnormalities
Evidence codes: ISS sequence or structural similarity

Associated genes (1):
- RAS1 (Ras family GTPase RAS1): implicated, ISS based on HRAS (Hsa) PMID:28542158
